Organism: Caenorhabditis elegans
Source: WormBase anatomy annotations

Genes expressed here (19):
- dpy-23 (AP-2 complex subunit mu): WBPaper00031356
- daf-6 (SSD domain-containing protein): WBPaper00025237 | enriched, WBPaper00061340
- sem-4 (Spalt-like protein sem-4): WBPaper00031556
- hst-3.1 (Sulfotransferase domain-containing protein): WBPaper00041895 | enriched, WBPaper00061340
- lin-29 (C2H2-type domain-containing protein;Zinc finger transcription factor lin-29): WBPaper00002521
- lin-48 (Transcription factor ovo-like homolog lin-48): WBPaper00004826 | enriched, WBPaper00061340
- sox-2 (HMG box domain-containing protein;Transcription factor sox-2): WBPaper00047042 | enriched, WBPaper00061340
- mpk-1 (Mitogen-activated protein kinase mpk-1): WBPaper00032921 | enriched, WBPaper00061340
- lin-3 (EGF-like domain-containing protein;Protein lin-3): WBPaper00006370 | enriched, WBPaper00061340
- egl-20 (Protein Wnt): WBPaper00003818; WBPaper00031356; WBPaper00038522; 1 more | enriched, WBPaper00061340
- pnc-1 (nicotinamidase): WBPaper00045161
- peb-1 (FLYWCH-type zinc finger-containing protein peb-1): WBPaper00024643 | enriched, WBPaper00061340
- pezo-1 (Piezo-type mechanosensitive ion channel component 1): WBPaper00062438
- ceh-6 (Homeobox protein ceh-6): WBPaper00004617 | enriched, WBPaper00061340
- cdh-3 (Cadherin-3): WBPaper00002636; WBPaper00003719 | enriched, WBPaper00061340
- ltd-1 (Lim and transglutaminase domain protein ltd-1): enriched, WBPaper00061340 | uncertain, WBPaper00005491
- mab-23 (DM domain-containing protein mab-23): WBPaper00005463
- egl-5 (Homeobox protein egl-5): WBPaper00001767; WBPaper00003426 | enriched, WBPaper00061340
- bus-1 (Acyltransferase): WBPaper00032379

Genes expressed here: enriched, WBPaper00061340 (790):
ntl-2.2, grl-1, mlt-7, nhr-25, C09E9.1, hsp-16.48, flp-11, vab-1, ctdh-1, C16D9.6, ZK402.3, srt-13, gop-1, F43G6.4, cdh-5, Y54G2A.12, dep-1, Y51A2D.21, nssp-89, aprt-1, atf-8, D2023.4, B0403.5, exc-12, W03F9.11,
dmd-7, col-111, F44F1.4, F28F9.2, soc-1, ndx-3, C02F5.14, Y38H6C.20, K01A12.4, F43D2.6, wip-1, F30F8.9, meic-1, tsp-10, eva-1, dbd-13, moe-3, ttr-3, vps-8, acly-2, dyf-4, C45G9.6, pas-4, T23B3.2, dlc-3,
H10E21.4, nlp-24, abcx-1, dbd-6, kin-2, egl-17, oac-46, F44B9.8, gadr-5, K05B2.4, frm-4, cyp-35A2, K03H9.3, hhat-1, Y55F3AM.13, Y79H2A.2, ptr-10, Y18H1A.2, nfya-2, ceh-89, spp-13, hum-5, R13H4.2, nepr-1, hpo-9,
chl-1, T25B9.3, col-10, C33H5.13, C17G1.5, B0222.10, T02B11.6, T08B1.4, Y65B4BL.6, mab-7, T19B10.5, F27D4.7, caap-1, prmt-7, sax-1, gly-6, C30F8.3, jtr-1, dbd-8, R02E4.3, R05D3.9, Y22D7AL.6, mfsd-8.1, klp-12, Y46H3A.4,
F13B9.2, lpr-5, T02H6.5, F35H10.10, F33G12.3, acs-20, acl-11, ZC262.7, hsp-16.41, casy-1, K03B4.1, R107.5, cut-2, egl-38, F57F5.3, C26B9.3, fmo-4, zipt-1, ptrg-1, K02G10.5, ZK930.2, Y48E1C.2, lab-2, eakr-1, mup-4,
abch-1, gtl-2, fcmt-1, sulp-2, hrpu-1, F10E9.11, F40G9.6, Y71A12B.15, mboa-1, T26E4.9, acs-12, T17H7.7, F53B3.5, C56G2.4, hhat-2, T16G1.9, smg-9, nhr-91, K01A2.5, gpx-5, ZK686.5, ama-1, C52G5.2, spig-16, ula-1,
aldo-1, D2030.12, lips-3, F14F9.5, inx-5, F07C6.4, ZK512.1, fasn-1, C34F6.10, Y54E2A.4, cutl-16, B0511.11, aph-1, F23F1.2, B0001.4, T04G9.4, mom-2, F55E10.4, mnr-1, gdh-1, hlh-13, Y40B10A.9, klf-3, ptr-6, npr-10,
unc-6, C01G10.9, K09C8.2, brp-1, F41C3.7, R12E2.14, T09B9.5, T05A12.3, T16G1.2, C44C10.9, F32D8.7, F46E10.2, col-131, ZC250.2, tpra-1, T19D12.6, lec-2, atg-5, inx-13, wrt-10, M60.6, T24A6.1, C29F7.2, mam-5, xpf-1,
Y32G9B.1, C26C6.4, sqr-1, pdi-2, mec-8, sir-2.2, ZC412.10, sec-23, T03F6.4, F46G11.6, T01C8.2, F02C12.3, T16G12.4, cyp-23A1, lev-10, col-166, Y57G11A.4, nhr-71, bckd-1A, W01A8.2, M01F1.9, cuti-1, F32A11.1, ddl-2, clec-261,
Y52B11A.12, scrm-1, F17H10.2, akir-1, W09D6.5, F41D9.2, C29F7.3, cpn-1, mboa-3, perm-5, C14B4.2, K08E4.3, Y62E10A.19, ZK1067.3, C06E7.4, lgc-31, T10F2.2, F01G10.9, gpa-15, pqn-51, F44E5.5, C10A4.4, let-4, aqp-2, abts-4,
F07G6.8, tag-322, vps-50, R02E12.5, C50D2.2, ins-11, F32A7.8, ZK380.5, F46C5.6, ZK180.5, F28C1.1, T06E4.5, R119.5, C50F2.2, ptr-23, gos-28, col-145, K09F6.13, F47E1.4, ZC84.7, idpp-12, Y41D4A.7, npp-23, F36A2.10, F53F1.4,
F21D5.9, irx-1, C51E3.10, C56C10.9, Y50E8A.5, F13H10.8, gon-2, C07E3.10, Y53F4B.27, cyp-42A1, Y38H6A.5, mon-2, F38B6.6, Y38F1A.8, mes-1, W08A12.3, Y38H6C.16, clc-5, glb-5, bus-5, ptc-3, F38A5.2, noah-2, T23F2.5, gtnt-49,
gpx-6, F37F2.2, aip-1, taf-7.1, nlp-12, rpc-25, elo-9, clec-86, grl-10, cutl-3, cyp-13A3, ncr-1, nmgp-1, nhr-23, C49F5.8, col-172, T04C12.11, cdc-25.1, B0034.1, marc-4, ZK154.6, spia-1, C24F3.2, ZK180.6, T23E1.1,
tpst-1, W04A4.2, F13D11.4, dis-3, F49C5.10, osm-7, hpo-36, K09E3.7, cyd-1, F56D3.1, tfbm-1, W09G12.10, bed-3, snrp-27, abu-13, lon-1, cdh-9, Y65A5A.1, F36D4.6, cyp-13A11, znf-474, slc-17.1, nlp-3, D1044.6, pgal-1,
Y73C8B.2, grl-20, Y17D7C.6, unc-10, C08E8.4, H01M10.2, mtm-6, T10B5.10, R03G5.6, metl-9, Y64G10A.7, vps-36, eif-3.D, F21D9.11, cog-1, smp-1, ins-30, Y32B12B.4, str-138, Y37A1B.7, met-2, elf-1, C01F6.14, ZK909.3, T03F1.11,
T09B9.1, igcm-3, C10B5.3, cysl-1, slrp-1, C16C4.17, F55D12.2, R05G6.1, col-177, spi-1, oatr-1, C01H6.4, F53E4.1, W06A11.1, mlt-9, F14F9.8, skpo-2, mig-22, F48C1.6, gipc-2, F36H5.13, hog-1, F49H12.3, F36H9.7, Y97E10AR.6,
athp-1, cfim-1, R03H10.2, E01G4.6, pqn-83, T04D3.1, T20G5.8, dut-1, F47E1.2, F32B5.1, sru-45, H13N06.2, kcc-2, osm-8, F35C11.5, ZK632.2, C24H11.5, R186.8, qua-1, cfim-2, T05A7.1, sir-2.4, T14B4.5, F40G9.15, C44B7.11,
mam-1, herc-1, M88.4, sipa-1, polh-1, T04C12.8, grl-7, pes-5, srb-15, gmap-3, Y53C12A.3, frm-5.1, cal-5, wdr-62, Y57A10A.8, lact-5, clc-2, vha-5, sdz-24, set-15, acbp-3, dap-1, K02B7.3, prdx-2, Y46G5A.34,
F26F2.7, let-805, nlp-67, W02H3.3, C29E4.15, fln-2, T08B2.4, C18D4.6, F22H10.3, aars-2, unc-79, cyy-1, M163.7, Y57G11C.31, epic-1, crp-1, ZK816.1, nspa-4, W09G3.1, grl-16, upp-1, pbs-7, gmap-2, scly-1, col-146,
F55B11.4, cutl-9, C18D11.1, B0034.4, coq-4, cyk-3, plr-1, B0310.6, F11D5.1, M110.8, efn-4, bus-24, C01C10.2, enu-3.2, F49E2.2, lin-12, Y57G11C.36, R12E2.7, sqv-5, B0228.1, mua-6, R07E5.4, ncx-3, F41E6.12, ZC513.2,
lin-24, H41C03.1, col-34, miz-1, pycr-4, F59E11.7, K08B4.7, B0454.6, cutl-28, gst-16, C54E4.12, fbxb-101, irld-13, M106.3, F35G2.1, timm-23, F18E9.4, psa-3, adm-4, C31H5.5, col-150, mtp-18, acs-3, magu-2, Y39E4B.5,
C25H3.17, T12C9.7, perm-4, K09H11.4, dbd-7, cfh-1, nlp-48, col-12, Y116A8B.1, sqt-2, K07C5.2, rsf-1, C14C11.2, F25H9.2, paqr-3, col-89, F23F1.4, Y71G12B.25, K11C4.2, agl-1, mam-4, clec-266, C09F5.1, T10E9.8, prp-9,
cutl-10, fli-1, faah-1, cah-1, M03F4.6, mppe-1, R09H10.6, pqn-67, col-168, nurf-1, F20G2.3, sds-22, ell-1, mab-9, grl-17, F29G6.1, T28D9.1, F33A8.7, K04G2.9, F19B6.1, sdn-1, cut-4, mcm-4, C30H6.5, cth-2,
C54D10.10, F39C12.1, C49H3.16, lin-26, ins-34, F21A9.1, C09G1.4, F41C3.11, mlt-8, serr-1, ceeh-2, dbd-15, F53B3.6, lgc-27, Y73F8A.36, F32D1.3, nspb-11, col-118, F43C11.11, F21A3.3, cyp-13A2, Y113G7B.11, blmp-1, C43H6.4, T19A5.3,
Y41D4A.6, lpr-4, ifa-4, agmo-1, exc-1, cnnm-3, F52H2.5, F41C3.8, fbn-1, wht-1, lbp-9, sng-1, ads-1, F54F12.2, col-130, ZK675.4, unc-23, inx-12, fbxa-43, col-72, C27D6.1, atn-1, C13B4.1, Y38E10A.3, K09H9.8,
Y57A10C.9, cul-3, Y14H12B.1, T01D3.3, F58E6.11, F34H10.3, F59D12.2, C34B2.11, ZK546.5, clec-197, mig-14, T19C3.2, C37E2.2, F22F4.9, best-7, cal-4, mig-2, nssp-51, Y47D3B.3, F28H7.8, T22B2.2, vha-19, ceh-27, unc-47, cpt-6,
hlh-16, txdc-12.1, cmtr-1, lon-8, uroc-1, mlt-11, H12D21.10, C04E7.3, F59F5.7, pmpl-1, cutl-11, Y73B3A.13, rnp-8, C17H11.2, col-143, nhr-35, F54D12.9, aptf-1, dhs-27, age-1, col-19, fbxb-115, K02G10.15, svop-1, T01D1.4,
gly-20, sym-2, end-3, F37B12.1, Y65B4BL.1, F53F4.4, nssp-57, K10C8.4, ida-1, skpo-3, fkb-3, cpn-4, W03C9.6, nas-13, T25D3.3, Y49A3A.3, T22C8.4, F15D3.9, fbxo-11.2, pal-1, ptr-11, clec-74, bar-1, C34C12.6, T06A4.3,
F38A6.4, ttr-20, ZK899.1, ufm-1, txbp-3, F44E2.4, ttr-34, grl-21, F36H12.17, fbxb-3, cyk-1, B0244.16, amdh-1, cgef-1, idh-1, dlg-1, W09G3.8, F08D12.2, C09G9.1, DC2.5, C01G6.2, fbxa-51, rga-2, Y43F8B.2, mans-2,
C30F12.3, max-1, grl-5, col-125, Y44A6C.2, lsm-1, F36A2.9, nlp-70, F46C3.6, nsy-4, W09D6.4, ifbp-1, acdh-6, grl-11, fis-2, M176.5, H10D18.1, F40G9.14, vet-6, col-155, unc-84, T01G1.4, C04G2.10, osta-2, D2092.8,
lin-44, ZK512.4, lgc-21, F16F9.4, Y41E3.7, nas-30, M04F3.2, wrm-1, vab-23, ptr-20, ippk-1, H03G16.5, tag-275, F18E9.1, F14F7.5, fbxb-56, ire-1, nrfl-1, M7.12, mam-2, ZK154.5, pas-3, scav-2, grl-14, fbxa-6,
M151.7, che-14, lips-7, T28D9.4, B0222.15, T28C6.11, ptl-1, gly-3, fbxb-77, T04F8.9, lpr-1, mlh-1, fkb-7, abhd-3.1, cutl-18

Structure: U cell
Rectal cell, postembryonic blast cell in male
Identifier: WBbt:0004942
Parent terms: is a blast cell; is a rectal epithelial cell; part of rectal epithelium
